GO term: protein targeting to vacuole
Species: Xenopus tropicalis
Database: Gene Ontology annotations
Description: The process of directing proteins towards the vacuole, usually using signals contained within the protein.
Identifier: GO:0006623
Synonyms: protein vacuolar targeting; protein-vacuolar targeting; protein-vacuole targeting; vacuolar protein sorting
Parent terms: is a protein targeting; is a intracellular protein transport; is a vacuolar transport; is a protein localization to vacuole; is a establishment of protein localization to vacuole
Child terms with annotated genes: protein targeting to lysosome (6); protein targeting to vacuole involved in autophagy (1)
Aspect: biological process
Evidence codes: IBA biological aspect of ancestor; IEA electronic annotation

Genes annotated directly: acts upstream of or within, IEA (4):
- LOC100485203 (vacuolar fusion protein MON1 homolog B)
- mon1a (MON1 homolog A, secretory trafficking associated)
- vps41 (VPS41, HOPS complex subunit)
- vps8 (VPS8, CORVET complex subunit)

Genes annotated directly: involved in, IBA (7):
- ap3d1 (adaptor related protein complex 3 subunit delta 1)
- gid4 (GID complex subunit 4 homolog)
- mon2 (MON2 homolog, regulator of endosome-to-Golgi trafficking)
- pik3r4 (phosphoinositide-3-kinase regulatory subunit 4)
- vps37a (vacuolar protein sorting 37 homolog A)
- vps37b (VPS37B, ESCRT-I subunit)
- vps37d (VPS37D subunit of ESCRT-I)

Further genes annotated to more specific terms (6):
- gnptab (N-acetylglucosamine-1-phosphate transferase subunits alpha and beta)
- igf2r (insulin like growth factor 2 receptor)
- lamp2 (lysosomal-associated membrane protein 2)
- m6pr (mannose-6-phosphate receptor (cation dependent))
- scarb2 (scavenger receptor class B member 2)
- sorl1 (sortilin-related receptor, L(DLR class) A repeats containing)
